# multivesicular body membrane

Organism: Arabidopsis thaliana
Source: Gene Ontology annotations
Aspect: cellular component
Evidence codes: IBA biological aspect of ancestor; IDA direct assay; IEA electronic annotation

The lipid bilayer surrounding a multivesicular body.

Genes annotated directly (2):
- SNX2a (sorting nexin 2A): is active in, IBA | located in, IDA PMID:21156856; IEA
- SNX2b (sorting nexin 2B): is active in, IBA | located in, IDA PMID:21156856; IEA

Genes annotated directly: located in, IEA (6):
- ARA7 (Ras-related small GTP-binding family protein)
- AT2G32760 (UV radiation resistance-associated protein)
- CR4 (crinkly4)
- SKD1 (AAA-type ATPase family protein)
- VPS60.1 (SNF7 family protein)
- VPS60.2 (SNF7 family protein)

Identifier: GO:0032585
Synonyms: multivesicular endosome membrane; MVB membrane; MVE membrane
Parent terms: is a late endosome membrane; part of multivesicular body
